GO term: maintenance of cell polarity
Species: Candida albicans SC5314
Database: Gene Ontology annotations
Description: The maintenance of established anisotropic intracellular organization or cell growth patterns.
Identifier: GO:0030011
Parent terms: is a establishment or maintenance of cell polarity
Aspect: biological process
Evidence codes: IBA biological aspect of ancestor; IMP mutant phenotype

Genes annotated directly (9):
- BNI1 (formin): acts upstream of or within, IMP PMID:16215178
- OBPA (oxysterol-binding protein related protein): involved in, IBA
- OSH2: involved in, IBA
- CDC12 (septin): acts upstream of or within, IMP PMID:22886998
- CCN1 (Ccn1p): acts upstream of or within, IMP PMID:10330142
- RSR1 (Ras family GTPase): acts upstream of or within, IMP PMID:16002653
- BUD2 (Bud2p): acts upstream of or within, IMP PMID:16002653
- OSH3 (oxysterol-binding protein related protein): involved in, IBA
- CDC11 (septin): acts upstream of or within, IMP PMID:17765684
